# Hemiplegia

Organism: Homo sapiens
Source: Human Phenotype Ontology gene annotations

Paralysis (complete loss of muscle function) in the arm, leg, and in some cases the face on one side of the body.

Genes with this phenotype in their diseases (39):
- ADA2 (adenosine deaminase 2): Sneddon syndrome (OMIM:182410); deficiency of adenosine deaminase 2 (OMIM:615688)
- ADSL (adenylosuccinate lyase): adenylosuccinate lyase deficiency (OMIM:103050, 1/7)
- ARX (aristaless related homeobox): X-linked spasticity-intellectual disability-epilepsy syndrome (ORPHA:3175, very frequent)
- ATP1A2 (ATPase Na+/K+ transporting subunit alpha 2): Familial or sporadic hemiplegic migraine (ORPHA:569, occasional); migraine, familial hemiplegic, 2 (OMIM:602481)
- ATP1A3 (ATPase Na+/K+ transporting subunit alpha 3): alternating hemiplegia of childhood 2 (OMIM:614820)
- CACNA1A (calcium voltage-gated channel subunit alpha1 A): Familial or sporadic hemiplegic migraine (ORPHA:569, occasional); Familial paroxysmal ataxia (ORPHA:97, frequent); migraine, familial hemiplegic, 1 (OMIM:141500)
- COL4A1 (collagen type IV alpha 1 chain): brain small vessel disease 1 with or without ocular anomalies (OMIM:175780, 1/10)
- COL4A2 (collagen type IV alpha 2 chain): brain small vessel disease 2A, autosomal dominant (OMIM:614483, 1/4)
- CPLX1 (complexin 1): Myoclonic epilepsy of infancy (ORPHA:86909, very rare)
- CTC1 (CST telomere replication complex component 1): cerebroretinal microangiopathy with calcifications and cysts 1 (OMIM:612199)
- CTLA4 (cytotoxic T-lymphocyte associated protein 4): Granulomatosis with polyangiitis (ORPHA:900, occasional)
- DOCK8 (dedicator of cytokinesis 8): combined immunodeficiency due to DOCK8 deficiency (OMIM:243700)
- FGFR1 (fibroblast growth factor receptor 1): Encephalocraniocutaneous lipomatosis (ORPHA:2396, occasional)
- FUCA1 (alpha-L-fucosidase 1): fucosidosis (OMIM:230000, 2/2)
- GALC (galactosylceramidase): Late-infantile/juvenile Krabbe disease (ORPHA:206443, occasional); Adult Krabbe disease (ORPHA:206448, very rare)
- GNAQ (G protein subunit alpha q): Familial multiple nevi flammei (ORPHA:624, occasional)
- GNB1 (G protein subunit beta 1): intellectual developmental disorder, autosomal dominant 42 (OMIM:616973, 1/13)
- HLA-DPA1 (major histocompatibility complex, class II, DP alpha 1): Granulomatosis with polyangiitis (ORPHA:900, occasional)
- HLA-DPB1 (major histocompatibility complex, class II, DP beta 1): Granulomatosis with polyangiitis (ORPHA:900, occasional)
- IRAK1 (interleukin 1 receptor associated kinase 1): Pediatric systemic lupus erythematosus (ORPHA:93552, occasional)
- KRAS (KRas proto-oncogene, GTPase): Encephalocraniocutaneous lipomatosis (ORPHA:2396, occasional)
- MT-CYB (mitochondrially encoded cytochrome b): Histiocytoid cardiomyopathy (ORPHA:137675, very rare)
- NOTCH3 (notch receptor 3): CADASIL (ORPHA:136, occasional); autosomal recessive cerebral arteriopathy with subcortical infarcts and leukoencephalopathy 1 (OMIM:621295, 3/3)
- NPPA (natriuretic peptide A): Isolated atrial standstill (ORPHA:1344, occasional)
- PRF1 (perforin 1): familial hemophagocytic lymphohistiocytosis 2 (OMIM:603553)
- PRRT2 (proline rich transmembrane protein 2): Familial or sporadic hemiplegic migraine (ORPHA:569, occasional)
- PRTN3 (proteinase 3): Granulomatosis with polyangiitis (ORPHA:900, occasional)
- PTPN22 (protein tyrosine phosphatase non-receptor type 22): Granulomatosis with polyangiitis (ORPHA:900, occasional)
- SAT1 (spermidine/spermine N1-acetyltransferase 1): Pediatric systemic lupus erythematosus (ORPHA:93552, occasional)
- SCN1A (sodium voltage-gated channel alpha subunit 1): Familial or sporadic hemiplegic migraine (ORPHA:569, occasional); migraine, familial hemiplegic, 3 (OMIM:609634)
- SCN5A (sodium voltage-gated channel alpha subunit 5): Isolated atrial standstill (ORPHA:1344, occasional)
- SCN8A (sodium voltage-gated channel alpha subunit 8): Myoclonic epilepsy of infancy (ORPHA:86909, very rare)
- SLC1A3 (solute carrier family 1 member 3): Episodic ataxia type 6 (ORPHA:209967, occasional); episodic ataxia type 6 (OMIM:612656)
- SMARCAL1 (SNF2 related chromatin remodeling annealing helicase 1): Schimke immuno-osseous dysplasia (ORPHA:1830, occasional)
- SNORD118 (small nucleolar RNA, C/D box 118): leukoencephalopathy with calcifications and cysts (OMIM:614561, 2/40)
- SPP1 (secreted phosphoprotein 1): Pediatric systemic lupus erythematosus (ORPHA:93552, occasional)
- STAT4 (signal transducer and activator of transcription 4): Pediatric systemic lupus erythematosus (ORPHA:93552, occasional)
- SUOX (sulfite oxidase): isolated sulfite oxidase deficiency (OMIM:272300)
- TBC1D24 (TBC1 domain family member 24): Myoclonic epilepsy of infancy (ORPHA:86909, very rare); Progressive myoclonic epilepsy with dystonia (ORPHA:352596, occasional)

Further genes annotated to more specific terms (8):
APTX COQ2 MT-TL2 RHOBTB2 SCN2A SLC2A1 TM2D3 TMEM216

Identifier: HP:0002301
Synonyms: Paralysis on one side of body
Parent terms: is a Hemiplegia/hemiparesis
Child terms with annotated genes: Episodic hemiplegia (9); Right hemiplegia (3)
